Relations of Homo sapiens STK40 in MSigDB transcription factor motif sets, through Pathway Commons

STK40 has its expression controlled by CEBPA; DDIT3; ELK1; FOXF2; JUN; LEF1; MEIS1; MYOG; NHLH1; POU1F1; SP1; TCF3.